microRNA: mmu-miR-199a-3p
Species: Mus musculus
Database: miRecords validated targets

Validated targets (1):
- Smad1 (SMAD family member 1): PMID 19251704
